Set: Renal tubular acidosis
Species: Homo sapiens
Database: Enrichr library DisGeNET
Set type: genes associated with a disease
Resource: https://www.disgenet.org

Genes (36):
MRGPRF, CLCNKB, CLDN16, NOTCH2, CYP11B1, SLC4A1, DNAH8, KCNJ1, PFKM, EHHADH, JAG1, FAH, SLC4A4, SCNN1B, PFKP, CPT1A, SLC26A4, CTSB, SLC12A3, RMND1, CA2, CTNS, ATP6V0A4, TRPM6, CAD,
ATP6V1B1, KCNMA1, VPS33B, SLC12A1, EPG5, RBFOX2, ERBB2, ATP11A, VIPAS39, SLC12A7, BSND
